# regulation of intracellular signal transduction

Organism: Homo sapiens
Source: Gene Ontology annotations
Aspect: biological process
Further genes annotated only to more specific terms: 1986
Evidence codes: IBA biological aspect of ancestor; IDA direct assay; IEA electronic annotation; IGI genetic interaction; ISS sequence or structural similarity

Any process that modulates the frequency, rate or extent of intracellular signal transduction.

Genes annotated directly (2):
- ANKRD54 (ankyrin repeat domain 54): involved in, ISS; IBA
- CRK (CRK proto-oncogene, adaptor protein): involved in, IDA PMID:12384576; IEA

Genes annotated directly: involved in, IBA (19):
DAB2IP, NF1, PPM1D, PPM1K, RASA1, RASA2, RASA3, RASA4, RASA4B, RASAL1, RASAL2, RASAL3, SAMD5, SAMSN1, SASH3, SYNGAP1, TIPE2, TIPE3, TNFAIP8

Genes annotated directly: involved in, IEA (18):
AKAP13, BAK1, BAX, BCL2, BCL2L1, BID, C1QTNF3, LRRK2, MAP2K3, MAP2K6, MAPKAPK5, MAPKBP1, MCL1, NOL3, OBSCN, RASGRP1, ROS1, TEK

Complexes and other annotated entities (1):
- Amyloid-beta protein 40/42 oligomeric complex: involved in, IGI with TREM2 (occurs in microglial cell; has input GSK3B) PMID:29518356

Identifier: GO:1902531
Synonyms: regulation of intracellular signaling cascade; regulation of intracellular signaling chain
Parent terms: is a regulation of signal transduction
Regulates: regulates intracellular signal transduction
Child terms with annotated genes: regulation of thyroid hormone receptor signaling pathway (4); regulation of TOR signaling (169); regulation of intracellular steroid hormone receptor signaling pathway (70); regulation of hippo signaling (48); regulation of peroxisome proliferator activated receptor signaling pathway (20); regulation of cytoplasmic pattern recognition receptor signaling pathway (154); regulation of canonical NF-kappaB signal transduction (329); regulation of MAPK cascade (622); regulation of retinoic acid receptor signaling pathway (15); regulation of calcium-mediated signaling (83); regulation of small GTPase mediated signal transduction (310); regulation of phosphatidylinositol 3-kinase/protein kinase B signal transduction (271); regulation of SMAD protein signal transduction (81); regulation of stress-activated protein kinase signaling cascade (34); regulation of vitamin D receptor signaling pathway (7); regulation of protein kinase C signaling (5); regulation of nitric oxide-cGMP mediated signal transduction (6); regulation of cAMP/PKA signal transduction (51); regulation of endoplasmic reticulum unfolded protein response (37); regulation of non-canonical NF-kappaB signal transduction (101); regulation of signal transduction by p53 class mediator (112); regulation of cell cycle checkpoint (58); regulation of hypoxia-inducible factor-1alpha signaling pathway (2); negative regulation of intracellular signal transduction (776); positive regulation of intracellular signal transduction (1122); regulation of SREBP signaling pathway (8); regulation of intrinsic apoptotic signaling pathway (167)
